GO term: long-term synaptic depression
Species: Danio rerio
Database: Gene Ontology annotations
Description: A process that modulates synaptic plasticity such that synapses are changed resulting in the decrease in the rate, or frequency of synaptic transmission at the synapse.
Identifier: GO:0060292
Synonyms: long term synaptic depression
Parent terms: is a regulation of synaptic plasticity; is a negative regulation of synaptic transmission
Aspect: biological process
Evidence codes: IBA biological aspect of ancestor

Genes annotated directly (2):
- slc24a1 (solute carrier family 24 member 1): involved in, IBA
- slc24a2b (solute carrier family 24 member 2b): involved in, IBA
